long-chain fatty-acyl-CoA biosynthetic process
Rattus norvegicus, Gene Ontology annotations

The chemical reactions and pathways resulting in the formation of a long-chain fatty-acyl-CoA any derivative of coenzyme A in which the sulfhydryl group is in a thioester linkage with a long-chain fatty-acyl group. A long-chain fatty acid has an aliphatic tail containing 13 to 22 carbons.

Identifier: GO:0035338
Synonyms: long-chain fatty acyl CoA biosynthetic process; long-chain fatty-acyl-CoA anabolism; long-chain fatty-acyl-CoA biosynthesis; long-chain fatty-acyl-CoA formation; long-chain fatty-acyl-CoA synthesis
Parent terms: is a long-chain fatty-acyl-CoA metabolic process; is a fatty-acyl-CoA biosynthetic process
Aspect: biological process
Evidence codes: IBA biological aspect of ancestor; IEA electronic annotation; IGI genetic interaction

Genes annotated directly (4):
- Acsl1 (acyl-CoA synthetase long-chain family member 1): involved in, IGI with SGD:S000004860, SGD:S000005844 PMID:16466685; IBA
- Acsl4 (acyl-CoA synthetase long-chain family member 4): involved in, IGI with SGD:S000004860, SGD:S000005844 PMID:16466685
- Acsl5 (acyl-CoA synthetase long-chain family member 5): involved in, IGI with SGD:S000004860, SGD:S000005844 PMID:16466685; IBA; IEA
- Acsl6 (acyl-CoA synthetase long-chain family member 6): involved in, IGI with SGD:S000004860, SGD:S000005844 PMID:16466685; IBA; IEA

Genes annotated directly: involved in, IEA (6):
Elovl1 Elovl3 Elovl4 Elovl5 Elovl6 Elovl7
